primary ciliary dyskinesia 12
Rattus norvegicus, Alliance of Genome Resources disease annotations

A primary ciliary dyskinesia that is characterized by reduced exercise tolerance, chronic wet cough, recurrent respiratory infections, bronchiectasis, and nasal symptoms, and has material basis in homozygous mutation in the RSPH9 gene on chromosome 6p21.

Identifier: DOID:0110601
Synonyms: CILD12; primary ciliary dyskinesia 12, without situs inversus; RSPH9-RELATED DISORDER
Parent terms: is a primary ciliary dyskinesia
Evidence codes: IEA electronic annotation

Associated genes (1):
- Rsph9 (radial spoke head component 9): implicated via orthology, IEA based on RSPH9 (Hsa)
